Gene list: Semilunar Type 1 cell - Eye
Species: Homo sapiens
Database: Enrichr library HuBMAP ASCTplusB augmented 2022
Set type: marker genes of a cell type
Resource: https://hubmapconsortium.github.io/ccf-asct-reporter/

Genes (101):
C5orf58, CD5, ITLN1, AC005077.5, CBFA2T3, NAT8B, GPR174, TRGC1, LL22NC03-24A12.9, ZNHIT1P1, GULOP, TOMM20P2, RP11-417N10.5, RNF186, HES3, UBASH3A, GOLGA5P1, TRAV21, CSNK1G2P1, HUS1B, TRIM31, SAPCD2P3, ARRDC5, MTCO2P33, AP000344.4,
ZNF831, AC073264.6, MTATP6P7, CENPUP2, PDCD1, AC092170.1, TRIM10, AC002069.6, CYMP, AMPD1, CD300A, HAPLN2, CXCR2P1, NPY, MTCO2P21, RP11-114N19.5, SIT1, KRT222, TRBV15, AC108059.2, SLC6A18, TRAV17, BFSP2, NAT8, RP11-307F22.2,
MTND1P28, DOK2, TRAV2, E2F4P1, STAP1, TRBV5-4, NXF3, IFITM5, AC003005.4, RP11-382N13.4, TPSG1, CIMIP1, RP11-164H5.1, CACNA1I, RP11-317B3.2, CYP4F24P, AF228730.8, RP11-307E17.9, KRT8P31, IGKV3-11, SP8, RP11-143H17.1, IDO1, PGBDF, SIRPG,
SNRPCP6, TRAV12-1, TRBV4-1, TRAV3, CD244, LINGO3, RP11-447H19.2, TPSAB1, RP11-120K18.3, RP11-553L6.3, NEU4, RP11-501M7.1, P2RX1, RP11-348H3.5, BUD31P2, PLAAT2, MB, CD1C, LEFTY1, MARK2P4, TBX21, GPR20, IGHE, NCF1B, TRAV10,
ADGRG3
